Organism: Homo sapiens
Source: KEA3, PhosphoNetworks.rawKSI library
Content: substrates found on protein microarrays (PhosphoNetworks)

Substrates (332):
UBE2V1 SNRNP70 ZDHHC5 UBE2A MRPL10 CIRBP R3HDM2 DYNC1I1 METTL3 AFF4 TCEAL1 GLRX2 PRDM10 PLG CAMK1D SHC3 RNF114 TSC22D4 XG TRIM40 TCEAL6 EIF4E CD99 EXOSC1 UBE2B
GPBP1 GRHPR C19orf25 MYRF CSRP3 MBNL3 SNUPN RXRG AIM2 SRRM3 SSBP3 PAXBP1 PPIE PRMT8 TRIP10 SARS1 ANXA1 BFAR KCNIP2 RBM12 ENO1 SART3 LRRFIP1 GPBP1L1 ABI2
UGP2 NPM1 EIF1AD THOC3 DAZAP1 UBE2C KCNIP1 MTA1 ETF1 TRMO XRCC4 KAT5 KHDRBS3 ASPSCR1 RXRA ETV4 HAGH DUT UBE2V2 FHL2 SNRPE FBP1 MAPK1 XPA WWP1
ODC1 IRF3 ZNF428 TPI1 LZTS3 PRMT3 MSH2 FHL1 CDK13 CC2D1A GATA3 MCM2 DNMT3A EIF4A2 UROS KLHL29 SPAG7 BZW1 SSX2 CRK SNRPN CENPS TRIM28 MAX AKR1A1
EIF4A3 RPA2 TRIM24 HNRNPUL1 FAM110D PIK3C3 HSPA2 ASCC1 STK4 PPIH SF3B1 RAD23B ZFP36 ZMYM3 ZNF501 NUDT3 CSRP1 RPA1 EIF4ENIF1 NAP1L1 FUBP1 KHDC4 CKM CAMKK1 MED15
PDLIM5 ZCCHC14 NFATC4 SSX4 CDK16 LIG1 KLF3 MDM2 NUDT21 NUDCD3 SRF RABL3 PPP1R8 CRIP2 SOX10 ZNF485 CCNQ TBX20 QKI NIPBL ASAP3 NECAB1 ZSCAN20 NUP35 C1orf94
CPTP DNAJB2 ARAP1 BATF IL17B STIP1 HDAC8 HIRIP3 CAT RUVBL1 HHAT RBBP5 SNF8 KHDRBS2 LUZP1 ZNF765 CSRP2 SMC3 NUP133 POP7 SMYD2 TEAD3 TDP2 ZHX3 SUMO2
PPP5C S100A11 TBC1D22A PPP1R13L PAGE4 SRA1 PIR CSTF2T SF1 HNRNPK TAF1 BCL3 SAFB2 POLD4 UBXN1 DDX25 TK1 CDK2AP1 DRG1 GTF2IRD2 UTP18 KLF12 MIS18BP1 KHNYN CCDC97
RPA4 DHX29 RNH1 ATF6 PDCD5 SSBP4 YWHAH ZNF34 IRF5 NCAPG PSPC1 ASAP2 TFPT UBE2N CHGB TIA1 MAPK12 PFKM SPEG TFAP2C LINC00471 KHDRBS1 NCBP2 SNAPC4 RAB18
MRPL55 ZBTB4 EXOSC3 MAPK7 KDM5D ARIH2 MAGEB6 ERF CBL ZNF280D NOC2L CRABP2 ZNF496 SMAD7 HES1 RUVBL2 CRIP1 TRIP6 SRSF1 PYGO2 IRF6 SMAD4 PARK7 CCM2 POLR3K
RAP1A PITX1 HNRNPH3 LAS1L TERF2IP CSDE1 HCLS1 SSX3 ACAP2 EIF4H KCNIP4 MITF ERCC6L TSG101 OTUD7B EXOSC5 XPO1 SIRT5 EVX1 CSDC2 EZH1 PSMC2 CTTN ZHX1 ZC3H7A
SUMO4 NSUN3 FIP1L1 MDM4 CCDC25 CBX1 NCOA4 RBM46 RNASEH2C ZNF646 LZTFL1 SMPX ZAP70 ARID3A PRKAR1A RBM38 MEIS2 CBFB ETS1 HPCA RBM17 EIF4B ZNF784 NUCLEOLIN RCHY1
UPK3A TGIF2LX HLCS ZNF160 UBE2I PSMA6 DDX4 PRPF8 ZYX BRSK2 POLR1C RBM42 POLR3F DDX39A VAMP3 ABRACL TRIM26 CHMP3 MLX FAAP24 SRXN1 PHAX FOXN3 EIF2S1 DGCR8
SF3B4 SMARCC2 SLC4A1AP NCOA2 XRCC1 IRF8 MEOX1

Kinase: FGR (FGR proto-oncogene, Src family tyrosine kinase)
